# decreased protein level during cellular response to hypoxia

Organism: Schizosaccharomyces pombe
Source: PomBase single-locus phenotype annotations

A cell phenotype observed in the vegetative growth phase of the life cycle in which the amount of protein measured in a cell during a cellular response to hypoxia is lower than normal. Total protein or a specific protein may be affected.

Genes whose perturbation gives this phenotype (6):
- tom70 (TOM complex subunit Tom70): tom70+ (wild_type, Overexpression, Western blot assay) PMID:24327658
- hhp2 (serine/threonine protein kinase (CK1 family) Hhp2): hhp2+ (wild_type, Overexpression, Western blot assay) PMID:24327658
- rps23 (40S ribosomal protein uS12): rps23delta (deletion, Western blot assay) PMID:29083304
- ofd1 (2-oxoglutarate and Fe(2+) dioxygenase domain-containing protein 1): ofd1-H142A (amino_acid_mutation, Not assayed or wild type, Western blot assay) PMID:22017871
- nro1 (protein Nro1): nro1delta (deletion, Western blot assay) PMID:29083304; nro1-P6D (amino_acid_mutation, Not assayed or wild type, Western blot assay) PMID:29083304; nro1-G8D (amino_acid_mutation, Not assayed or wild type, Western blot assay) PMID:29083304; 1 more
- rps2302 (40S ribosomal protein uS12): rps2302-G6D (amino_acid_mutation, Not assayed or wild type, Western blot assay) PMID:29083304; rps2302delta (deletion, Western blot assay) PMID:29083304

Identifier: FYPO:0001274
Synonyms: decreased protein level during cellular response to hypoxia during vegetative growth; decreased protein level during cellular response to hypoxic stress; decreased protein level during cellular response to lowered oxygen tension; reduced protein level during cellular response to hypoxia
Parent terms: is a decreased protein level during vegetative growth; is a altered protein level during cellular response to hypoxia
